establishment of endothelial barrier
Homo sapiens, Harmonizome dataset GO Biological Process Annotations 2023

The establishment of a barrier between endothelial cell layers, such as those in the brain, lung or intestine, to exert specific and selective control over the passage of water and solutes, thus allowing formation and maintenance of compartments that differ in fluid and solute composition. (Gene Ontology, GO_0061028)

Link: http://amigo.geneontology.org/amigo/term/GO_0061028
Set type: biological process
Association: gene-biological process associations from curated gene annotations
Measurement: association by literature curation

Genes (29):
- PECAM1 (platelet and endothelial cell adhesion molecule 1)
- MARVELD2 (MARVEL domain containing 2)
- CLDN3 (claudin 3)
- RDX (radixin)
- TJP2 (tight junction protein 2)
- SOX18 (SRY-box transcription factor 18)
- PPP1R16B (protein phosphatase 1 regulatory subunit 16B)
- F2RL1 (F2R like trypsin receptor 1)
- RAB1A (RAB1A, member RAS oncogene family)
- RAP2C (RAP2C, member of RAS oncogene family)
- RAPGEF6 (Rap guanine nucleotide exchange factor 6)
- MYADM (myeloid associated differentiation marker)
- RAPGEF2 (Rap guanine nucleotide exchange factor 2)
- RAB1B (RAB1B, member RAS oncogene family)
- ROBO4 (roundabout guidance receptor 4)
- ICAM1 (intercellular adhesion molecule 1)
- F11R (F11 receptor)
- RAP1B (RAP1B, member of RAS oncogene family)
- PDE2A (phosphodiesterase 2A)
- SF3B4 (splicing factor 3b subunit 4)
- MSN (moesin)
- TJP1 (tight junction protein 1)
- EZR (ezrin)
- RAPGEF3 (Rap guanine nucleotide exchange factor 3)
- TJP3 (tight junction protein 3)
- PDE4D (phosphodiesterase 4D)
- RAP2B (RAP2B, member of RAS oncogene family)
- RAP1A (RAP1A, member of RAS oncogene family)
- RAPGEF1 (Rap guanine nucleotide exchange factor 1)
